Gene list: monoclonal paraproteinemia
Species: Homo sapiens
Database: Harmonizome dataset DISEASES Text-mining Gene-Disease Association Evidence Scores
Set type: disease
Association: gene-disease associations from automated text-mining of biomedical literature
Measurement: association by text-mining

Genes (7):
- CD79A (CD79a molecule)
- HLA-DPB1 (major histocompatibility complex, class II, DP beta 1)
- PRTN3 (proteinase 3)
- F8 (coagulation factor VIII)
- VWF (von Willebrand factor)
- MPO (myeloperoxidase)
- MTOR (mechanistic target of rapamycin kinase)
